Transcription factor: ZNF136 (zinc finger protein 136)
Species: Homo sapiens
Database: ChEA3 tissue library, prostate
Content: genes co-expressed with the factor in samples of this tissue

Co-expressed genes (300):
CCDC171, THAP6, ZNF250, ZNF568, ZNF85, ZNF430, ZNF426, ZNF555, NPAP1, HACE1, ZNF880, ZNF844, ATAD2B, AC000367.1, ZNF626, ZNF440, ZNF529, CTD-2245F17.3, ZNF431, ZNF557, ZFP14, ZNF347, ZNF101, ASPA, ZNF43,
SPATA6L, KRABD5, ZNF470, ZNF200, ZNF540, PHF3, SPEF2, ZNF283, CHP2, SLC25A53, TET2, RNPC3, PIK3C3, MORN3, ZNF234, TPRXL, GPALPP1, EPC1, POC1B, GPLD1, ZNF611, ZNF333, ZNF548, POU5F2, ZNF506,
PDE6A, CTCFL, CENPC, ZNF141, ZFP30, OPRM1, ACTR3C, KLF8, ZNF674, ZNF713, ZNF670-ZNF695, ABCA9, STX17, ZNF799, SLC1A6, ZNF708, TRIM33, CCDC30, ZNF808, EFCAB6, SCAI, KCNV1, SLC60A2, TTC34, CTC-281F24.3,
RP11-484L7.2, TEX9, ARHGAP28, WHAMMP2, ZDHHC15, EVI5, IRAK1BP1, ZNF527, GDAP2, PATE4, ZNF490, TMEM67, CTD-2311M21.2, ZNF383, ZNF790, TSPAN19, LRRC74B, ALG11, ZNF773, ZNF850, PRDM5, LHFPL5, USHBP1, PCDHGA8, ZNF559,
PLCB1, TMC2, ZNF667, MCM9, ZNF493, SPATA17, FNTA, OLA1P3, ZNF208, MTMR10, SLC16A7, CA5B, ZNF776, USP33, ZNF562, RP11-15J10.8, CPLANE1, ZNF566, AC156455.2, TRIM73, ZNF429, ZNF225, MBD5, IGFL4, ZNF224,
ZNF233, ZNF644, NXNL2, ZNF675, VNN3P, RP11-454F8.2, PLEKHA5, TCEANC2, CCDC66, CFAP69, ATP6V0A2, ZC3H12D, ARHGAP15, ZNF44, MYSM1, CYP20A1, DELEC1, PAPOLG, PUS7L, ZNF321P, USP48, ABRAXAS1, AGO3, RLF, NIBAN3,
SANBR, LIN28A, RP11-44F14.1, ZNF621, RP11-111M22.2, SLC24A1, KRABD4, C8orf34, PINLYP, CMSS1, TAB3, AC073333.1, PRDM7, DPY19L3, PTCHD1, PCBP3, NUGGC, WHAMMP3, CCSER1, RP11-307A17.2, MLANA, CTD-2554C21.2, ZNF780A, TLCD3B, ZNF253,
TRAPPC2, ZNF793, TUT4, VPS13B, AMN1, DNAH7, FCRL5, MAPKAPK5, ZNF677, TBCK, SCN1A, AL365202.1, USF3, FAM47E, CEP112, EYS, RUFY2, GPR137C, UGGT2, ZNF780B, ITK, C12orf76, F2RL3, ZNF606, TUT7,
ZNF442, RP11-74M13.4, LCN15, ACSM2B, FFAR2, CFAP221, PCDHB16, GABPB2, SV2C, PCDHA4, TUNAR, MRE11, METTL8, TAC4, ZNF268, CACNB4, TNFRSF9, ZNF33B, RASGRP4, ADGRE2, TIGD1, SLFN12L, P2RX4, AL023806.1, CLK4,
CAPS2, KATNAL2, HELB, PCDHA10, GALR1, DNAL1, CORIN, AGO4, NAPG, DENND4A, ZNF782, IYD, AKR1B15, ZYG11B, FGF13, DNAJB7, SLC35A3, DOP1A, ZNF441, CYB5R5, INO80D, SEPTIN14, ATG10, SBF2, CREBRF,
HOOK3, ZNF528, TDRD3, WDR31, ZNF382, LRP2BP, DRC3, TERF1, INKA2, ZNF573, HAUS3, ZNF91, CARF, ZNF546, MED17, TMEM213, MIER1, ZNF570, FAM221A, HSD17B2, AP002962.1, ZNF704, NPHP3, FRK, GTF2IP7,
CDKL5, SHC4, C5AR2, PLA2G4C, ZFPM2, RP11-226E21.4, C4BPB, MX2, ZNF320, ZNF585A, ZNF254, CARD8, NOTCH2NLA, EFCAB11, ZNF587B, CXorf38, DAAM1, RPH3A, TYW5, ADH4, RP11-680E19.1, PPIP5K2, CEP44, TMEM192, SHPRH
